# type 3 metabotropic glutamate receptor binding (GO:0031800)

Organism: Homo sapiens
Source: miEAA, GO Annotations indirect mature

microRNAs (55):
hsa-miR-4510, hsa-miR-6129, hsa-miR-3921, hsa-miR-301b-5p, hsa-miR-4739, hsa-miR-7110-3p, hsa-miR-4653-5p, hsa-miR-650, hsa-miR-155-5p, hsa-miR-335-5p, hsa-miR-125b-5p, hsa-miR-6895-3p, hsa-miR-5007-5p, hsa-miR-6817-3p, hsa-miR-1343-5p, hsa-miR-3150b-3p, hsa-miR-3612, hsa-miR-5190, hsa-miR-301a-5p, hsa-miR-6827-5p, hsa-miR-4689, hsa-miR-6873-3p, hsa-miR-423-5p, hsa-miR-6870-5p, hsa-miR-30a-5p,
hsa-miR-6797-5p, hsa-miR-6812-3p, hsa-miR-6511a-5p, hsa-miR-877-3p, hsa-let-7b-5p, hsa-miR-345-5p, hsa-miR-4711-3p, hsa-miR-146a-3p, hsa-miR-4723-5p, hsa-miR-593-3p, hsa-miR-765, hsa-miR-1321, hsa-miR-6858-5p, hsa-miR-1910-3p, hsa-miR-4522, hsa-miR-6818-3p, hsa-miR-1249-5p, hsa-miR-4276, hsa-miR-5698, hsa-miR-3120-5p, hsa-miR-6127, hsa-miR-1827, hsa-miR-6888-3p, hsa-miR-4756-5p, hsa-miR-6130,
hsa-miR-939-5p, hsa-miR-4784, hsa-miR-6133, hsa-miR-7111-5p, hsa-miR-4779
